FLAVONE CTD 00001977
Homo sapiens, Enrichr library DSigDB

Set type: genes related to a drug: targets, kinase assay hits, perturbation signatures and literature links
Resource: http://tanlab.ucdenver.edu/DSigDB/DSigDBv1.0/

Genes (23):
- NR0B1 (nuclear receptor subfamily 0 group B member 1)
- CYP1A2 (cytochrome P450 family 1 subfamily A member 2)
- CYP19A1 (cytochrome P450 family 19 subfamily A member 1)
- AHR (aryl hydrocarbon receptor)
- CYP1B1 (cytochrome P450 family 1 subfamily B member 1)
- CASP3 (caspase 3)
- ESR2 (estrogen receptor 2)
- HPGD (15-hydroxyprostaglandin dehydrogenase)
- CYP1A1 (cytochrome P450 family 1 subfamily A member 1)
- NFE2L2 (NFE2 like bZIP transcription factor 2)
- ESRRA (estrogen related receptor alpha)
- ATAD5 (ATPase family AAA domain containing 5)
- CYP3A4 (cytochrome P450 family 3 subfamily A member 4)
- ABCC1 (ATP binding cassette subfamily C member 1 (ABCC1 blood group))
- AR (androgen receptor)
- SENP8 (SUMO peptidase family member, NEDD8 specific)
- NR1I2 (nuclear receptor subfamily 1 group I member 2)
- ESRRB (estrogen related receptor beta)
- CYP2C9 (cytochrome P450 family 2 subfamily C member 9)
- ABCG2 (ATP binding cassette subfamily G member 2 (JR blood group))
- PON1 (paraoxonase 1)
- ESR1 (estrogen receptor 1)
- NR3C1 (nuclear receptor subfamily 3 group C member 1)
